Organism: Homo sapiens
Source: Enrichr library Rummagene kinases
Set type: gene sets mined from supplementary tables of open-access papers
Resource: https://rummagene.com/

Genes (22):
RPL10A RPL11 RPL17 RPL19 RPL23A RPL27 RPL3 RPL32 RPL6 RPL7 RPLP0 RPLP0P6 RPS11 RPS17 RPS2 RPS23 RPS24 RPS27A RPS5 RPS6 RPS7 RPS8

Set: PMC6157291-12864 2018 5027 MOESM6 ESM.xls-SC-HS-03010-HS-GeneName A MAP3K14
Study: PMC6157291
